Organism: Homo sapiens
Source: Rat Genome Database disease ontology annotations
Evidence codes: IAGP association of genotype and phenotype

Genes annotated directly (1):
- BRAF (B-Raf proto-oncogene, serine/threonine kinase): IAGP from ClinVar; IAGP from OMIM; IAGP from ClinVar PMID:11313766; 14 more

Disease: Noonan syndrome 7
A Noonan syndrome that has material basis in heterozygous mutation in the BRAF gene.
Identifier: DOID:0060585
Synonyms: NS7
Parent terms: is a autosomal dominant disease; is a Noonan syndrome
